Ercc4
Mus musculus, miEAA, miRTarBase mature

microRNAs (15):
- mmu-miR-3474
- mmu-miR-3113-5p
- mmu-miR-150-5p
- mmu-miR-5125
- mmu-miR-1981-5p
- mmu-miR-3110-5p
- mmu-miR-294-3p
- mmu-miR-5127
- mmu-miR-295-3p
- mmu-miR-1971
- mmu-miR-105
- mmu-miR-291a-3p
- mmu-miR-302b-3p
- mmu-miR-302d-3p
- mmu-miR-302a-3p
